Organism: Homo sapiens
Source: HGNC gene groups

Members (12):
AMPH ARHGAP17 ARHGAP44 BIN1 BIN2 BIN3 SH3BP1 SH3GL1 SH3GL2 SH3GL3 SH3GLB1 SH3GLB2

Gene group: N-BAR domain containing
The BAR-domain homodimer displays a crescent shape that binds to the membrane bilayer with its concave side. In addition, an N-terminal amphipathic helix is thought to insert into the membrane like a 'wedge', thereby inducing membrane buckling. References: PMID:29892212.
Identifier: HGNC group 1289
Parent terms: subgroup of AH/BAR superfamily
